Organism: Homo sapiens
Source: Enrichr library Rummagene signatures
Set type: gene sets mined from supplementary tables of open-access papers
Resource: https://rummagene.com/

Labelled down (35):
MCM4, TCF7L2, PCNA, JUP, JAG1, CDKN1B, ESRP1, SLK, CAV2, PTK2, CSNK1A1, BMP7, RBFOX2, CEBPD, S100A4, SUZ12, FAM3C, YBX1, ITGA6, MMP28, FBXL14, NRG4, RGS2, BAIAP2, MET,
NAP1L1, CCNG2, NOTCH3, BMP3, MUC1, MCM6, PTBP1, KDM1A, WNT10A, RUVBL1

Gene list: PMC6859500-mmc3.xls-down 8H Vs 0h-Unnamed 13
Study: PMC6859500
